PURA (purine rich element binding protein A)
Homo sapiens, ChEA3 tissue library, cervix

Content: genes co-expressed with the factor in samples of this tissue

Co-expressed genes (300):
NUFIP2, SRSF11, HNRNPDL, TLCD4-RWDD3, PTAR1, MYSM1, DENND11, DCAF4L2, ARHGAP21, PAXBP1, PNISR, TEX56P, SLC5A3, RBM26, ASB14, VCPIP1, RP11-474D14.2, ZRANB2, FHIP2A, EFCAB7, SAGE1, RP11-568G11.4, NKTR, ZBTB44, LUC7L3,
ZBTB33, ELK4, NR2C1, ZC3H11A, IGIP, TEX15, FRG1GP, ZGRF1, ADAT2, DMXL1, TRMT13, ZNF749, YOD1, ARGLU1, FUBP1, FBXO9, PRKAA2, PANK3, FBXO43, RAVER2, MSANTD2, ZNF248, PRP4K, RLIM, MSANTD4,
CRYGS, ZMAT3, MAGOH2P, PRPF39, FRG1FP, MTERF2, RP11-777F6.3, SKIC3, ATP5F1AP10, VPS54, EXOC8, TIA1, TCERG1, IGHVIII-44, AC006130.4, LPGAT1, ZXDB, KITLG, PDE7A, DYRK2, SNAP25, MFSD8, ACAD11, KLHL9, SRGAP2C,
ZNF266, RP11-266L9.3, CTA-246H3.11, ANAPC4, RP11-536L3.4, AP000866.1, RP11-192M23.1, ZNF451, STOX2, YTHDC2, CFHR4, ZBTB34, THOC1, CBR4, RP3-468K18.6, GOLGA4, PLEKHA8, MTX3, RANBP6, ITPRIPL2, PKN2, ZSCAN9, MBTD1, ZDHHC23, ZNF449,
SHOX2, JRKL, ROCK2, NANOGP6, CDCA7, TTC14, PDE6C, CCDC191, RBM12B, ZZZ3, ZNF831, HOXD10, CCDC54, PRKD3, KIAA1958, LUC7L2, RBAK, USP33, TTC17, PURB, PRPF38B, CAPRIN2, ZFP62, LRP6, DDX17,
FASTKD1, SAMD8, TPR, BCKDHB, HNRNPH1, RBL2, ZNF852, WWC2, ABCD3, PTPRM, USP45, C20orf202, SOCS6, SLC25A27, ZFC3H1, WDR11, AC006978.6, AC013267.1, SMAD5, TBCEL, BCL2, ZKSCAN8, ZMYM2, ZXDA, PFN1P2,
SOCS5, ZNF12, WDR19, NHLRC3, OTUD3, AC107982.4, LGSN, RCOR3, ARPC4-TTLL3, MTF2, MSL2, PAIP1P1, RP11-767N6.2, RP11-326C3.16, RBMXL1, RP11-409K15.1, DIO2, MTRF1, POLI, RNF217, TTC3, APC, ARHGEF12, FAM199X, RBM6,
SSX6P, ZNF680, IGHVIII-38-1, CEP97, NTAN1P2, BOD1L1, TTC21B, SEC61A2, PTCD3, CTAGE15, ZNF678, PRKAB2, ZNF138, RP11-562I5.1, GCNT1P1, CEP57, UBE2G2, ZNF326, CEP290, MAT2A, RP11-241F15.1, RNPC3, TMX2P1, PHIP, TRAF5,
TARBP1, FRA10AC1, RNF169, CPSF6, RP3-408N23.4, RP11-175P13.3, GOLGA6L9, MTAPP2, NAPEPLD, FAM76B, SH3GL2, CENPF, AC024560.3, DDX42, SENP6, ZBTB24, HEMK2, FNBP4, POLG2, ELOCP19, RPL31P50, MAGI3, ZNF700, ZNF589, PDZD8,
GOLGB1, METTL4, FAR1, RIMKLBP2, NAPB, FOXD4L5, SLC25A36, KHDC4, NCAM2, SUGP2, CREBZF, C2CD2, DYNC1LI2, MSL1, PDE4D, HNRNPU, CCNYL2, REV1, RHOBTB1, RP11-157L3.11, UBN2, MED23, ZBTB6, AGL, ALG9,
TTC13, ZBTB1, LRRC58, MRE11, ZNF621, SRSF1, CH507-9B2.9, TAS2R6P, FAM185BP, SNX13, NEU3, POTEF, MALT1, RIMBP3C, PTPN4, ASAH2, ETAA1, SLF1, C5orf24, BRWD1, GUCY1B2, CTAGE3P, ZKSCAN8P1, ZBTB5, PIEZO2,
MKLN1, RP11-155G14.5, RP11-203L2.3, THOC2, SNTB2, CH17-64J14.4, BIVM, MPHOSPH9, NFE2L3P1, GORAB, NBPF8, GFOD1, RP11-219A15.1, SLC16A6P1, UST, PIKFYVE, FEM1B, RP11-64D22.1, PABIR1, MTCO1P1, DGKE, LANCL1, TPD52L1, UBA5, CEP120
